response to methylmercury
Rattus norvegicus, Gene Ontology annotations

Any process that results in a change in state or activity of a cell or an organism (in terms of movement, secretion, enzyme production, gene expression, etc.) as a result of a methylmercury stimulus.

Identifier: GO:0051597
Synonyms: response to CH3-Hg+; response to MeHg+
Parent terms: is a response to chemical
Child terms with annotated genes: cellular response to methylmercury (1)
Aspect: biological process
Evidence codes: IDA direct assay; IEA electronic annotation; IEP expression pattern

Genes annotated directly (15):
- Cpox (coproporphyrinogen oxidase): involved in, IEP PMID:2916235
- Ccne1 (cyclin E1): involved in, IEP PMID:17056119
- Fech (ferrochelatase): involved in, IEP PMID:3327437
- Arsa (arylsulfatase A): involved in, IDA PMID:1682910
- Arg1 (arginase 1): involved in, IEP PMID:18488197
- Ank2 (ankyrin 2): involved in, IEP PMID:12949909
- Alad (aminolevulinate dehydratase): involved in, IEP PMID:19874286
- Arsb (arylsulfatase B): involved in, IDA PMID:1682910
- S100b (S100 calcium binding protein B): involved in, IEP PMID:21783483
- Grin2a (glutamate ionotropic receptor NMDA type subunit 2A): involved in, IEP PMID:19409459; IEA
- Cyp17a1 (cytochrome P450, family 17, subfamily a, polypeptide 1): involved in, IEP PMID:17869401
- Urod (uroporphyrinogen decarboxylase): involved in, IEP PMID:3327437
- Grin2b (glutamate ionotropic receptor NMDA type subunit 2B): involved in, IEP PMID:19409459; IEA
- Pla2g4a (phospholipase A2 group 4A): involved in, IEP PMID:15019302
- Hmbs (hydroxymethylbilane synthase): involved in, IEP PMID:3327437

Further genes annotated to more specific terms (1):
- Hsd3b1 (hydroxy-delta-5-steroid dehydrogenase, 3 beta- and steroid delta-isomerase 1)
